calcium-dependent ATPase activity
Gallus gallus, Gene Ontology annotations

Catalysis of the reaction: ATP + H2O = ADP + phosphate. This reaction requires the presence of calcium ion (Ca2+).

Identifier: GO:0030899
Parent terms: is a ATP-dependent activity
Aspect: molecular function
Evidence codes: IEA electronic annotation

Genes annotated directly (1):
- ATP2A3 (ATPase sarcoplasmic/endoplasmic reticulum Ca2+ transporting 3): enables, IEA
